PIM3 (Pim-3 proto-oncogene, serine/threonine kinase)
Homo sapiens, KEA3, GTEx.coexp library

Content: genes co-expressed with the kinase across GTEx samples

Co-expressed genes (300):
RPLP2 ACVR1B POLG RASSF10 LYPLA2 GALNT3 SLC35A4 GFUS VWA2 ITPRIP RDH13 CTNND1 WTAP EPRS1 STAP2 GTPBP3 TMEM179B IRF6 PPRC1 BCL3 LLGL2 PIGL ELF3 SIK1 BAIAP2L1
ZBTB42 DUSP4 RACK1 MIDEAS SLC30A7 CLN3 RPL18A SRSF4 B4GALT3 CELSR1 C9orf152 ETS2 CDK2 SLCO4A1-AS1 KDF1 ANKRD22 NFKBIA SNHG16 TBC1D8 GTF3C2 IKBKB IL15RA NOP53 ARAF KLF4
C11orf52 TGIF1 ALDH16A1 BTG1 ZNF800 TRPC4AP CCDC12 BRMS1 POU5F1B SCNN1G RHBDF2 PRRG2 THOC6 KDM6B BMP2 FRMD8 PLEKHF2 SCAMP3 TBC1D22A PAK4 MIDN LSR SH2D3A TNFAIP3 CLIC6
DLL1 SCNN1A NFE2L3 ARRDC1 PROM2 IRX2 GALE LIPH NFKBIZ BRD4 FAM110A ARFIP2 MST1R ADRB2 PTBP3 FBXL8 ARHGEF35 MYC MOGS B4GALNT3 PIK3C2G ZNF700 RIPK1 KLK11 TMBIM1
CNOT12 EPHB4 RALGAPA2 PCDH1 FLAD1 PRSS8 LARGE2 ZNF121 WDR55 N4BP1 TICAM1 RPLP1 EIF4EBP3 RELB CAMSAP3 LAMA3 NECTIN4 EML4 RPL8 CLDN23 SDR42E1 MLPH UGCG PRICKLE3 VAMP8
BIK CEBPB KDM7A NBEAL2 VAV3 ELMO3 CDH1 JUP ZBTB7B SBNO2 ZNF217 RPS6KB2 APEX2 ETV3 CRB3 KLF6 CLDN18 NHSL3 TRADD ZDHHC12 SPINT1 MTA2 CSRNP1 TRABD EZR
PIM1 TBC1D10A AUP1 LYPD6B RELA RPL28 APRT SLC50A1 PNP MECOM SPINT1-AS1 CHMP4C ESRP1 ELK4 PHETA1 TRAF3IP2 ARHGEF5 EIF4A1 SYTL1 SYNGR2 LAMB3 RCC2 EFNA4 CBLC LRATD2
CCDC186 KLF3 IL17RE RAD9A DNM2 EDARADD RPL18 HES1 MUC1 APH1A RPS9 SLC49A3 SLC16A5 EFNA1 VSIG2 CASZ1 TUFT1 ANO9 CISH ADAM15 CDC42EP1 FOXQ1 ZNF57 TNFRSF10A REEP4
GRB7 ITPKC MARK2 PIK3C2B ZNF440 CCNL1 COASY SEMA3F CHP1 PRKD2 ATP6V0A2 RNF126 DUOX1 NECTIN2 IER3 C1orf210 IRF3 CA13 ATAD2B F2RL1 SDC4 RREB1 EPN3 NAPRT DIAPH1
PTBP1 PIGA LIMK2 SLC35A2 CXCL17 LARP4B SH3BP2 SUSD6 TEN1 GNB2 APRG1 RASSF6 DHX15 EPHB3 CD99P1 STX4 ARHGEF19 RPS5 ELF4 TMEM134 CYSTM1 KRTCAP3 GRHL2 CDC42BPG LPCAT3
PROSER1 GGA3 TRAF4 AP1M2 F11R RPL29 PPP1R15B TMEM238 SH3TC1 SCAMP2 SLC26A9 CXADR MPZL3 SNRPB TAGLN2 IST1 VPS37C DNMBP SCAF4 RPS28 DUS1L IRX3 NTF4 TSPAN14 RPL11
OVOL2 EFNB1 PARP12 ATAD3B OTULIN ESRP2 C3orf52 MAP3K1 ELOA RHPN2 PARD6B METRNL PRKCH CASP2 FURIN TET3 RASSF7 ZNF598 SDC1 ZC3H12A AP5Z1 AKAP8 STX5 PPFIBP2 GATAD2A
